microRNA set: Chromosome 8
Species: Sus scrofa
Database: miEAA, miRBase Chromosomes precursor

microRNAs (8):
- ssc-mir-95
- ssc-mir-10389
- ssc-mir-9840
- ssc-mir-574
- ssc-mir-218-1
- ssc-mir-9846
- ssc-mir-9843
- ssc-mir-9792
